Charcot-Marie-Tooth disease type 3
Rattus norvegicus, Alliance of Genome Resources disease annotations

A Charcot-Marie-Tooth disease that is characterized by motor and sensory peripheral neuropathies caused by demyelination.

Identifier: DOID:0050540
Synonyms: CMT3; Dejerine Sottas disease; Dejerine-Sottas hypertrophic neuropathy; Dejerine Sottas neuropathy; Dejerine-Sottas neuropathy, autosomal dominant; Dejerine Sottas syndrome
Parent terms: is a autosomal dominant disease; is a autosomal recessive disease; is a Charcot-Marie-Tooth disease
Evidence codes: IEA electronic annotation

Associated genes (4):
- Egr2 (early growth response 2): implicated via orthology, IEA based on EGR2 (Hsa)
- Mpz (myelin protein zero): implicated via orthology, IEA based on MPZ (Hsa), Mpz (Mmu)
- Pmp22 (peripheral myelin protein 22): implicated via orthology, IEA based on PMP22 (Hsa), Pmp22 (Mmu)
- Prx (periaxin): implicated via orthology, IEA based on PRX (Hsa)
